# acoustic neuroma

Organism: Homo sapiens
Source: Alliance of Genome Resources disease annotations
Evidence codes: IAGP association of genotype and phenotype; IDA direct assay; IEP expression pattern

A benign SCHWANNOMA of the eighth cranial nerve (VESTIBULOCOCHLEAR NERVE), mostly arising from the vestibular branch (VESTIBULAR NERVE) during the fifth or sixth decade of life. Clinical manifestations include HEARING LOSS; HEADACHE; VERTIGO; TINNITUS; and FACIAL PAIN. Bilateral acoustic neuromas are associated with NEUROFIBROMATOSIS 2. (From Adams et al., Principles of Neurology, 6th ed, p673)

Associated genes (12):
- CDKN1A (cyclin dependent kinase inhibitor 1A): marker, IEP PMID:20600642
- NF2 (NF2, moesin-ezrin-radixin like (MERLIN) tumor suppressor): marker, IEP PMID:20600642
- ERCC2 (ERCC excision repair 2, TFIIH core complex helicase subunit): implicated, IAGP PMID:20150366
- FGFR1 (fibroblast growth factor receptor 1): marker, IEP PMID:15354013
- IGF1 (insulin like growth factor 1): marker, IEP PMID:21788435
- VEGFA (vascular endothelial growth factor A): implicated, IDA PMID:14660915
- GDNF (glial cell derived neurotrophic factor): marker, IEP PMID:19937367
- CYP2E1 (cytochrome P450 family 2 subfamily E member 1): implicated, IAGP PMID:12540498
- CAV1 (caveolin 1): marker, IEP PMID:20881564
- ARTN (artemin): marker, IEP PMID:19937367
- BDNF (brain derived neurotrophic factor): marker, IEP PMID:19937367
- IGFBP3 (insulin like growth factor binding protein 3): marker, IEP PMID:21788435

Further genes annotated to more specific terms (1):
- SMARCB1 (SWI/SNF related BAF chromatin remodeling complex subunit B1)

Identifier: DOID:12689
Synonyms: acoustic neurilemmoma; acoustic neurilemmomas; Acoustic Neurilemoma; acoustic neurilemomas; Acoustic Neurinoma; Acoustic Neurinomas
Parent terms: is a vestibulocochlear nerve disease; is a neurilemmoma; is a Otorhinolaryngologic Neoplasms
Child terms with annotated genes: vestibular schwannomatosis (3)
